Term: esophagus adenocarcinoma
Species: Homo sapiens
Database: DISEASES (Jensen lab), experiments channel; confidence from 1 to 5
Description: An esophageal carcinoma that derives from epithelial cells of glandular origin.
Identifier: DOID:4914
Synonyms: adenocarcinoma of esophagus; esophageal adenocarcinoma; oesophageal adenocarcinoma
Parent terms: is a esophageal carcinoma; is a adenocarcinoma; is a Esophageal Neoplasms

Genes annotated directly: confidence 2, TIGA (7):
CFTR COMP CRLF1 CRTC1 FOXP1 KLHL26 TMEM59L

Genes annotated directly: confidence 1, TIGA (38):
ABCC5 ALDH1A2 AQP9 ASZ1 BARX1 BLK CEP72 CTTNBP2 DVL3 EIF2B5 GAP43 GATA4 GDF7 HS1BP3 HTR3C HTR3D HTR3E KHDRBS2 LDAH MAS1L MSRA NCBP1 OR10C1 OR11A1 OR12D2
OR12D3 OR14J1 OR2H1 OR5V1 PLCL1 POLR2M PTPDC1 TDRD7 TMOD1 TPPP TSTD2 WNT2 ZDHHC11B
